Organism: Rattus norvegicus
Source: Gene Ontology annotations
Aspect: biological process
Evidence codes: IEA electronic annotation; ISO sequence orthology

Genes annotated directly (3):
- Wnt10a (Wnt family member 10A): involved in, IEA; ISO
- Scd (stearoyl-CoA desaturase): involved in, IEA; ISO
- Acer1 (alkaline ceramidase 1): involved in, ISO

Genes annotated directly: acts upstream of or within, ISO (8):
- Rbpj (recombination signal binding protein for immunoglobulin kappa J region)
- Zdhhc21 (zDHHC palmitoyltransferase 21)
- Tfap2c (transcription factor AP-2 gamma)
- Cbx7 (chromobox 7)
- Smad4 (SMAD family member 4)
- Ext1 (exostosin glycosyltransferase 1)
- Krt76 (keratin 76)
- Ash1l (ASH1 like histone lysine methyltransferase)

Further genes annotated to more specific terms (2):
Fa2h, Gata6

GO term: sebaceous gland development
The process whose specific outcome is the progression of the sebaceous gland over time, from its formation to the mature structure.
Identifier: GO:0048733
Parent terms: is a gland development; part of skin development
Child terms with annotated genes: sebaceous gland cell differentiation (2); tarsal gland development (2)
